Organism: Homo sapiens
Source: LncTarD

Negatively regulated targets (1):
- LINC00473 (long independently transcribed non-coding RNA 473): Osteosarcoma, transcriptional regulation, chemoresistance(+); PMID 28942243

Regulator (lncRNA or gene): ZBTB7A (zinc finger and BTB domain containing 7A)
